congenital myopathy 2C
Rattus norvegicus, Rat Genome Database disease ontology annotations

A congenital myopathy that is characterized by severe congenital weakness usually resulting in death from respiratory failure in the first year or so of life and that has material basis in heterozygous mutation in the ACTA1 gene on chromosome 1q42. Heterozygous mutation in the ACTA1 gene can also cause autosomal dominant typical congenital myopathy-2A (CMYP2A). Biallelic mutation in the ACTA1 gene causes autosomal recessive severe infantile congenital myopathy-2B (CMYP2B).

Identifier: DOID:0081340
Synonyms: autosomal dominant severe infantile congenital myopathy 2C; CMYO2C; CMYP2C
Parent terms: is a autosomal dominant disease; is a congenital myopathy
Evidence codes: ISO sequence orthology

Genes annotated directly (1):
- Acta1 (actin, alpha 1, skeletal muscle): ISO from OMIM; ISO from ClinVar PMID:10508519
